Highly expressed in Eye corneal epithelial cell
Mus musculus, miEAA, Cellular miRNAome Highly expressed mature

microRNAs (14):
- mmu-let-7c-5p
- mmu-let-7f-5p
- mmu-miR-100-5p
- mmu-miR-127-3p
- mmu-miR-148a-3p
- mmu-miR-191-5p
- mmu-miR-205-5p
- mmu-miR-21a-5p
- mmu-miR-22-3p
- mmu-miR-222-3p
- mmu-miR-27a-3p
- mmu-miR-31-5p
- mmu-miR-92a-3p
- mmu-miR-99b-5p
